Sarcolemma (GO:0042383)
Homo sapiens, Enrichr library GO Cellular Component 2026

Set type: genes annotated to a Gene Ontology cellular component
Resource: http://www.geneontology.org/

Genes (57):
- AHNAK (AHNAK nucleoprotein)
- AHNAK2 (AHNAK nucleoprotein 2)
- ALOX12 (arachidonate 12-lipoxygenase, 12S type)
- ANK2 (ankyrin 2)
- ANK3 (ankyrin 3)
- ANXA5 (annexin A5)
- ANXA8 (annexin A8)
- ANXA8L1 (annexin A8 like 1)
- AQP1 (aquaporin 1 (Colton blood group))
- AQP4 (aquaporin 4)
- ATP1A1 (ATPase Na+/K+ transporting subunit alpha 1)
- ATP1B1 (ATPase Na+/K+ transporting subunit beta 1)
- CACNG1 (calcium voltage-gated channel auxiliary subunit gamma 1)
- CAV1 (caveolin 1)
- CAV2 (caveolin 2)
- CAV3 (caveolin 3)
- CCDC78 (coiled-coil domain containing 78)
- CIB1 (calcium and integrin binding 1)
- DAG1 (dystroglycan 1)
- DES (desmin)
- DMD (dystrophin)
- DTNBP1 (dystrobrevin binding protein 1)
- DYSF (dysferlin)
- FLNC (filamin C)
- FXYD1 (FXYD domain containing ion transport regulator 1)
- ITGB1 (integrin subunit beta 1)
- MLIP (muscular LMNA interacting protein)
- NOS1 (nitric oxide synthase 1)
- NOS1AP (nitric oxide synthase 1 adaptor protein)
- OBSCN (obscurin, cytoskeletal calmodulin and titin-interacting RhoGEF)
- PDE9A (phosphodiesterase 9A)
- PGM5 (phosphoglucomutase 5)
- PLEC (plectin)
- POPDC1 (popeye domain cAMP effector 1)
- POPDC2 (popeye domain cAMP effector 2)
- POPDC3 (popeye domain cAMP effector 3)
- RYR1 (ryanodine receptor 1)
- RYR2 (ryanodine receptor 2)
- RYR3 (ryanodine receptor 3)
- SCN5A (sodium voltage-gated channel alpha subunit 5)
- SGCB (sarcoglycan beta)
- SGCD (sarcoglycan delta)
- SGCG (sarcoglycan gamma)
- SGCZ (sarcoglycan zeta)
- SLC2A1 (solute carrier family 2 member 1)
- SLC2A4 (solute carrier family 2 member 4)
- SLC2A5 (solute carrier family 2 member 5)
- SLC8A1 (solute carrier family 8 member A1)
- SLC8A2 (solute carrier family 8 member A2)
- SLC8A3 (solute carrier family 8 member A3)
- SMPD4 (sphingomyelin phosphodiesterase 4)
- SNTA1 (syntrophin alpha 1)
- SSPN (sarcospan)
- SYNC (syncoilin, intermediate filament protein)
- SYNM (synemin)
- TRIM72 (tripartite motif containing 72)
- VCL (vinculin)
